Organism: Homo sapiens
Source: Harmonizome dataset DISEASES Text-mining Gene-Disease Association Evidence Scores
Set type: disease
Association: gene-disease associations from automated text-mining of biomedical literature
Measurement: association by text-mining

Genes (107):
- CST7 (cystatin F)
- LCORL (ligand dependent nuclear receptor corepressor like)
- MPO (myeloperoxidase)
- EDC4 (enhancer of mRNA decapping 4)
- PMP22 (peripheral myelin protein 22)
- PRTN3 (proteinase 3)
- GAL (galanin and GMAP prepropeptide)
- NCAPG (non-SMC condensin I complex subunit G)
- ITM2A (integral membrane protein 2A)
- TAC1 (tachykinin precursor 1)
- RPIA (ribose 5-phosphate isomerase A)
- NOTCH1 (notch receptor 1)
- SKAP2 (src kinase associated phosphoprotein 2)
- MAFF (MAF bZIP transcription factor F)
- ECI1 (enoyl-CoA delta isomerase 1)
- TACR1 (tachykinin receptor 1)
- KNL1 (kinetochore scaffold 1)
- HSPG2 (heparan sulfate proteoglycan 2)
- ADCYAP1 (adenylate cyclase activating polypeptide 1)
- NF2 (NF2, moesin-ezrin-radixin like (MERLIN) tumor suppressor)
- CALCA (calcitonin related polypeptide alpha)
- GPR148 (G protein-coupled receptor 148)
- DLAT (dihydrolipoamide S-acetyltransferase)
- BCS1L (BCS1 ubiquinol-cytochrome c reductase complex chaperone)
- VIPR1 (vasoactive intestinal peptide receptor 1)
- TNFRSF1B (TNF receptor superfamily member 1B)
- CLCN2 (chloride voltage-gated channel 2)
- IL6 (interleukin 6)
- LITAF (lipopolysaccharide induced TNF factor)
- TNF (tumor necrosis factor)
- PDHX (pyruvate dehydrogenase complex component X)
- FOS (Fos proto-oncogene, AP-1 transcription factor subunit)
- CCK (cholecystokinin)
- NOL3 (nucleolar protein 3)
- BMP2K (BMP2 inducible kinase)
- ASPN (asporin)
- NGF (nerve growth factor)
- AOC2 (amine oxidase copper containing 2)
- LST1 (leukocyte specific transcript 1)
- CAMP (cathelicidin antimicrobial peptide)
- CRP (C-reactive protein)
- IDH2 (isocitrate dehydrogenase (NADP(+)) 2)
- PDYN (prodynorphin)
- SLC18A3 (solute carrier family 18 member A3)
- EDA (ectodysplasin A)
- SIK1 (salt inducible kinase 1)
- IDH1 (isocitrate dehydrogenase (NADP(+)) 1)
- CD79A (CD79a molecule)
- PNOC (prepronociceptin)
- IGLV2-14 (immunoglobulin lambda variable 2-14)
- CPN1 (carboxypeptidase N subunit 1)
- FOSB (FosB proto-oncogene, AP-1 transcription factor subunit)
- NPY (neuropeptide Y)
- PITX1 (paired like homeodomain 1)
- SP6 (Sp6 transcription factor)
- LMNA (lamin A/C)
- UBE2K (ubiquitin conjugating enzyme E2 K)
- SLC1A3 (solute carrier family 1 member 3)
- MLLT1 (MLLT1 super elongation complex subunit)
- OR10K2 (olfactory receptor family 10 subfamily K member 2)
- UCN (urocortin)
- AXL (AXL receptor tyrosine kinase)
- LAX1 (lymphocyte transmembrane adaptor 1)
- LAMP2 (lysosome associated membrane protein 2)
- IL1B (interleukin 1 beta)
- B3GAT1 (beta-1,3-glucuronyltransferase 1)
- F8 (coagulation factor VIII)
- HLA-DRB4 (major histocompatibility complex, class II, DR beta 4)
- PIK3C2A (phosphatidylinositol-4-phosphate 3-kinase catalytic subunit type 2 alpha)
- CD4 (CD4 molecule)
- GRM5 (glutamate metabotropic receptor 5)
- TRPV1 (transient receptor potential cation channel subfamily V member 1)
- TJP1 (tight junction protein 1)
- TNFRSF1A (TNF receptor superfamily member 1A)
- PLA2G1B (phospholipase A2 group IB)
- TNC (tenascin C)
- NGFR (nerve growth factor receptor)
- BMP2 (bone morphogenetic protein 2)
- SMUG1 (single-strand-selective monofunctional uracil-DNA glycosylase 1)
- TRIM21 (tripartite motif containing 21)
- CALB1 (calbindin 1)
- TTR (transthyretin)
- MAG (myelin associated glycoprotein)
- ERAS (ES cell expressed Ras)
- EIF2AK3 (eukaryotic translation initiation factor 2 alpha kinase 3)
- GDNF (glial cell derived neurotrophic factor)
- CARTPT (CART prepropeptide)
- CD27 (CD27 molecule)
- GSN (gelsolin)
- FBXL20 (F-box and leucine rich repeat protein 20)
- MS4A2 (membrane spanning 4-domains A2)
- SERPINC1 (serpin family C member 1)
- BDNF (brain derived neurotrophic factor)
- MAGEA3 (MAGE family member A3)
- CYP2B6 (cytochrome P450 family 2 subfamily B member 6)
- POMC (proopiomelanocortin)
- TMTC1 (transmembrane O-mannosyltransferase targeting cadherins 1)
- LCK (LCK proto-oncogene, Src family tyrosine kinase)
- CXCR3 (C-X-C motif chemokine receptor 3)
- TNFSF13B (TNF superfamily member 13b)
- CD6 (CD6 molecule)
- PLAU (plasminogen activator, urokinase)
- NOTCH3 (notch receptor 3)
- NOTCH4 (notch receptor 4)
- F3 (coagulation factor III, tissue factor)
- F2 (coagulation factor II, thrombin)
- IL5 (interleukin 5)

Gene set: mononeuropathy
